GO term: tetraspanin-enriched microdomain
Species: Macaca mulatta
Database: Gene Ontology annotations
Description: A pre-organized unit composed either of adhesion molecules (mainly integrins and members of the Ig superfamily), signaling receptors and/or enzyme-enriched plasma membrane domains that compartmentalizes cellular processes. Tetraspanin-enriched microdomains might be specially suited for the regulation of avidity of adhesion receptors and the compartmentalization of enzymatic activities.
Identifier: GO:0097197
Synonyms: membrane tetraspanin-enriched microdomain; TEM
Parent terms: is a cellular anatomical structure; part of plasma membrane
Aspect: cellular component
Evidence codes: IEA electronic annotation

Genes annotated directly: located in, IEA (9):
- ADAM10 (ADAM metallopeptidase domain 10)
- CD81 (CD81 molecule)
- PDPN (podoplanin)
- SAMHD1 (SAM and HD domain containing deoxynucleoside triphosphate triphosphohydrolase 1)
- SCIMP (SLP adaptor and CSK interacting membrane protein)
- TSPAN14 (tetraspanin 14)
- TSPAN15 (tetraspanin 15)
- TSPAN33 (tetraspanin 33)
- TSPAN9 (tetraspanin 9)
